# negative regulation of translational initiation

Organism: Drosophila melanogaster
Source: Gene Ontology annotations
Aspect: biological process
Evidence codes: IBA biological aspect of ancestor; IDA direct assay; IEA electronic annotation; IMP mutant phenotype

Any process that stops, prevents, or reduces the frequency, rate or extent of translational initiation.

Genes annotated directly (12):
- cup (cup): involved in, IDA PMID:25179781
- Hsp67Bc (Heat shock gene 67Bc): involved in, IMP PMID:20858900
- l(2)efl (lethal (2) essential for life): involved in, IMP PMID:20858900
- mir-2a-1 (mir-2a-1 stem loop): involved in, IDA PMID:17507927
- mir-2a-2 (mir-2a-2 stem loop): involved in, IDA PMID:17507927
- mir-2b-1 (mir-2b-1 stem loop): involved in, IDA PMID:17507927
- mir-2b-2 (mir-2b-2 stem loop): involved in, IDA PMID:17507927
- mir-2c (mir-2c stem loop): involved in, IDA PMID:17507927
- Paip2 (polyA-binding protein interacting protein 2): involved in, IEA
- Sxl (Sex lethal): involved in, IDA PMID:10545124; IDA PMID:12769862; IMP PMID:16452508; IDA PMID:19941818; 3 more
- Thor (thor): involved in, IDA PMID:25179781; IEA; IBA
- Unr (Upstream of N-ras): involved in, IDA PMID:16452508; IDA PMID:16452509; IDA PMID:18203923; IDA PMID:19941818; 1 more

Genes annotated directly: involved in, IBA (4):
CG15236 CG6923 CG7029 Gyf

Further genes annotated to more specific terms (2):
Gcn2, me31B

Identifier: GO:0045947
Synonyms: down regulation of translational initiation; down-regulation of translational initiation; downregulation of translational initiation
Parent terms: is a regulation of translational initiation; is a negative regulation of translation
Regulates: negatively regulates translational initiation
Child terms with annotated genes: negative regulation of translational initiation in response to stress (1); negative regulation of cytoplasmic translational initiation (1)
